Spastic paraparesis
Homo sapiens, Enrichr library Rare Diseases AutoRIF ARCHS4 Predictions

Set type: genes associated with a disease
Resource: https://amp.pharm.mssm.edu/geneshot/

Genes (200):
ACP5, ACSL1, ADA2, ADORA2A, ADPRH, AMPD3, AP5B1, APOL3, ARAP1, ARHGAP31, ARHGEF11, ARHGEF2, ARID5A, BCL3, C1QA, C1QC, C3AR1, CAPG, CCL3L3, CCR1, CCR5, CCRL2, CD14, CD163, CD274,
CD4, CD40, CD53, CD68, CD84, CEBPB, CH507-9B2.1, CHMP4B, CMKLR1, CMPK2, CREG1, CSF1R, CTSB, CTSD, CTSH, CTSS, CTSZ, CYBB, CYTH1, CYTH4, DHX58, EFHD2, EHD1, ELF4, EMILIN2,
FCER1G, FCGRT, FERMT3, FLVCR2, FOLR2, FPR3, FTL, GAK, GBP1, GBP2, GM2A, GPR132, GPR84, GRAMD1A, GRINA, GRN, HCK, HCLS1, HELZ2, HLA-A, HLA-DRB1, HLA-E, ICAM1, IFI30, IFI35,
IFIH1, IFIT3, IFNGR2, IL10RA, IL15RA, IL1RN, IL27, IRF1, IRF5, IRF7, IRF9, ITGAX, KCNAB2, KLF13, LACTB, LAMP1, LAP3, LAPTM5, LCP1, LCP2, LGALS9, LGMN, LILRB1, LILRB2, LILRB3,
LILRB4, LILRB5, LITAF, LYN, MAN2B1, MAPKAPK2, MGAT1, MMP19, MMP9, MOB3C, MSC, MX2, MYO1G, MYO9B, NCF2, NCKAP1L, NFKB1, NFKB2, NFKBIE, NINJ1, NIPAL4, NOD2, NPL, NUCB1, OAS2,
OASL, OGFR, OSCAR, PARP10, PARP12, PFKFB3, PIK3AP1, PIK3R5, PILRA, PIM3, PLA2G7, PLAUR, PLEKHM2, PLEKHO1, PLEKHO2, PPP1R18, PRKCD, PSAP, PTK2B, PTPN1, RAB7B, RAPGEF1, RASSF4, RASSF5, RELB,
RHOG, RNF19B, RPS6KA1, SBNO2, SIGLEC1, SIGLEC9, SIRPA, SLAMF1, SLAMF7, SLC15A3, SLC2A6, SLC43A2, SOCS1, SOCS3, SOD2, SPHK1, SPI1, SQOR, SRC, STAB1, STAT5A, STAT6, STK40, STX11, SUN2,
TAP1, TCIRG1, THEMIS2, TICAM1, TLR2, TMEM127, TNF, TNFAIP2, TNFAIP8, TNFRSF14, TNFRSF1B, TNIP1, TOM1, TPP1, TRAF1, TRIM25, TYMP, TYROBP, UNC93B1, USF2, VAV1, VSIG4, WBP2, ZC3H12A, ZNFX1
